# aminoacyl-tRNA ligase activity

Organism: Bos taurus
Source: Gene Ontology annotations
Aspect: molecular function
Evidence codes: IEA electronic annotation

Catalysis of the formation of aminoacyl-tRNA from ATP, amino acid, and tRNA with the release of diphosphate and AMP.

Genes annotated directly: enables, IEA (37):
- MARS1 (methionyl-tRNA synthetase 1)
- DARS1 (aspartyl-tRNA synthetase 1)
- TARS3 (threonyl-tRNA synthetase 3)
- TARS2 (threonyl-tRNA synthetase 2, mitochondrial)
- RARS2 (arginyl-tRNA synthetase 2, mitochondrial)
- DALRD3 (DALR anticodon binding domain containing 3)
- PARS2 (prolyl-tRNA synthetase 2, mitochondrial)
- AARS2 (alanyl-tRNA synthetase 2, mitochondrial)
- WARS2 (tryptophanyl tRNA synthetase 2, mitochondrial)
- EPRS1 (glutamyl-prolyl-tRNA synthetase 1)
- CARS1 (cysteinyl-tRNA synthetase 1)
- IARS2 (isoleucyl-tRNA synthetase 2, mitochondrial)
- LARS2 (leucyl-tRNA synthetase 2, mitochondrial)
- IARS1 (isoleucyl-tRNA synthetase 1)
- CARS2 (cysteinyl-tRNA synthetase 2, mitochondrial)
- WARS1 (tryptophanyl-tRNA synthetase 1)
- NARS1 (asparaginyl-tRNA synthetase 1)
- QARS1 (glutaminyl-tRNA synthetase 1)
- VARS1 (valyl-tRNA synthetase 1)
- DARS2 (aspartyl-tRNA synthetase 2, mitochondrial)
- FARSA (phenylalanyl-tRNA synthetase subunit alpha)
- SARS1 (seryl-tRNA synthetase 1)
- YARS1 (tyrosyl-tRNA synthetase 1)
- LARS1 (leucyl-tRNA synthetase 1)
- AARS1 (alanyl-tRNA synthetase 1)
- HARS1 (histidyl-tRNA synthetase 1)
- YARS2 (tyrosyl-tRNA synthetase 2)
- VARS2 (valyl-tRNA synthetase 2, mitochondrial)
- GARS1 (glycyl-tRNA synthetase 1)
- AARSD1 (alanyl-tRNA synthetase domain containing 1)
- RARS1 (arginyl-tRNA synthetase 1)
- TARS1 (threonyl-tRNA synthetase 1)
- EARS2 (glutamyl-tRNA synthetase 2, mitochondrial)
- SARS2 (seryl-tRNA synthetase 2, mitochondrial)
- MARS2 (methionyl-tRNA synthetase 2, mitochondrial)
- FARS2 (phenylalanyl-tRNA synthetase 2, mitochondrial)
- KARS1 (lysyl-tRNA synthetase 1)

Further genes annotated to more specific terms (3):
- FARSB (phenylalanyl-tRNA synthetase subunit beta)
- HARS2 (histidyl-tRNA synthetase 2, mitochondrial)
- LRRC47 (leucine rich repeat containing 47)

Identifier: GO:0004812
Synonyms: aminoacyl-tRNA synthetase activity
Parent terms: is a ligase activity, forming carbon-oxygen bonds; is a catalytic activity, acting on a tRNA
Child terms with annotated genes: alanine-tRNA ligase activity (3); arginine-tRNA ligase activity (3); aspartate-tRNA ligase activity (2); asparagine-tRNA ligase activity (1); cysteine-tRNA ligase activity (2); glutamate-tRNA ligase activity (2); glutamine-tRNA ligase activity (2); glycine-tRNA ligase activity (1); histidine-tRNA ligase activity (2); isoleucine-tRNA ligase activity (2); leucine-tRNA ligase activity (2); lysine-tRNA ligase activity (1); methionine-tRNA ligase activity (2); phenylalanine-tRNA ligase activity (4); proline-tRNA ligase activity (2); serine-tRNA ligase activity (2); threonine-tRNA ligase activity (3); tryptophan-tRNA ligase activity (2); tyrosine-tRNA ligase activity (2); valine-tRNA ligase activity (2); glutamate-tRNA(Gln) ligase activity (1); selenocysteine-tRNA ligase activity (1)
